Organism: Homo sapiens
Source: ChEA3 tissue library, breast
Content: genes co-expressed with the factor in samples of this tissue

Co-expressed genes (300):
AC012075.1, C12orf42, NKAIN1P1, RP13-147D17.1, RP1-140J1.4, XCL2, KRT126P, NIPA2P2, ZNF366, TRAV3, NDUFB4P5, RP11-167N4.4, ADCY8, FAM90A23, RP1-154J13.2, EEF1DP6, RP11-28O3.1, RP11-321E2.5, RP11-459O16.7, ZNF788P, GOLGA8Q, RP1-20N18.4, NATP, CH507-216K13.1, SNX18P25,
GLB1L2, SRGAP3, NLRP14, PNPT1, TBC1D21, PPP3R2, RP11-18M17.1, ARHGAP25, AC093106.4, VN1R5, KCND3, RP11-564H18.1, CTD-2028E8.1, OR2T4, MTND4P3, RP11-215C7.3, OR5BB1P, SIGLEC26P, OR1B1, RP1-232L24.5, KRTAP5-3, RP11-552J9.11, IGHV3-76, KRTAP4-4, IGKV2-19,
OVOL2, BP-2168N6.1, IGKV2-38, RP11-464I4.1, MROH2B, RP11-165D20.1, IGKV3OR2-5, PIGQP1, VN1R70P, AC079112.1, HMGN2P46, RP11-769N21.2, COX6CP3, SFTPA3P, OR9I1, COX6CP11, OR6C74, AC068287.1, RP11-583F24.4, KRT8P50, GS1-542M4.3, KRTAP9-4, AC010975.2, KRTAP9-9, CTB-179I1.3,
RP11-305E17.4, MTND4P10, MAGEB6B, OR5T1, CTD-2194F4.2, RP1-192P9.1, TAS2R16, CT47B1, OR10R1P, CTD-2319I12.9, RP11-178C3.7, UQCRHP4, BDH2P1, QTRT1, OR1Q1, KCNN2, RP4-666O22.3, C16orf78, FAM47B, CLDN25, CDRT15P14, RP11-407A16.1, OR52I2, RP11-541M12.3, MEFV,
IGLVIV-53, RP11-814M22.2, RP4-614C10.5, OR4L1, RPS26P56, GAPDHS, RP11-38O23.7, PPP1R10P1, DEFB118, RPS3P2, NPBWR1, MTCO3P43, PPIAL4E, PKMP4, XCL1, VN1R67P, GLDCP1, RP11-492O8.1, APOBEC1, OR4F28P, PRMT8, RP11-10F11.4, SOX1, AF213884.1, KNOP1P3,
URAD, NMNAT1P5, MTND5P8, RPL7P31, AJAP1, ART2BP, OR10G6, ELMO2P1, TAAR3P, RP11-552J9.1, PHF7, TAS2R9, TOP3BP1, PPP2R2DP1, RP11-498E11.2, AC016894.1, H2AC11, RPS4XP4, AC004006.2, HNRNPFP1, SRD5A1P1, PEX12P1, RP11-527L4.9, KRT125P, OR1L3,
CTD-2616J11.15, TRIM80P, IGKV2D-38, MSRB1P1, TRIM51BP, CTD-2522B17.8, MYO15A, WNT4, UBE2NP1, LCN15, RP11-583F24.3, KRT18P58, ISLR2, GRAMD4P4, KRT18P54, RP13-88F20.1, OR1L1, RP3-355L5.3, ACSM5P1, AC087762.1, RP11-375N15.1, HADHAP1, LAPTM4BP1, ABHD17AP6, PA2G4P1,
PIK3R6, RP5-967N21.2, TMPPE, OTX2, RP11-46I8.4, MYBPC2, RP11-747H12.1, RPS3AP3, RP11-255A11.4, EXOC5P1, SLC25A38P1, OR2T7, POM121L2, RP11-154P18.2, RP11-344N17.15, CT47A11, RP11-6K23.1, C2orf69P1, ZWILCH, HPCA, CTB-50L17.14, MTND4P33, LINC00265-2P, AQP7P5, RAC1P5,
ALPI, FAM166AP5, PRSS50, C11orf40, TMPRSS11B, IGHV3-33-2, GOLGA6B, AL049794.1, GPRASP1, NPVF, RP11-471G13.2, IGHVIII-76-1, GHC-602D8.2, SAGE2P, HMGB1P18, RP11-384B12.3, RP11-369K17.2, RP11-126O22.11, RP11-147I11.1, USP17L23, CNN2P7, RP11-404K5.3, PRDX4P1, MROH5, HMGN1P28,
SLC9B1P1, LDHAP1, AC136616.1, ENPP7P12, PCOTH, OR7L1P, AC000078.5, RP11-2A1.1, RP11-571M6.15, AC243756.1, KRTAP11-1, CIR1P3, RP11-409C19.2, SPATA31B1P, KRTAP10-1, JAKMIP1, RP11-1236K1.8, FEM1AP3, RP11-552J9.9, AC003958.1, KRT41P, HNRNPA1P27, SHANK1, CBL, SLC15A5,
OR7E8P, LKAAEAR1, MRPS21P8, NRG2, RP11-331H2.4, KCNN1, PRELID3BP2, GCM2, S100PBP, CYP2C56P, SIGLEC29P, RP13-347D8.7, OR1X5P, FOXD2, RTEL1P1, RPL23P11, RP11-71B7.1, PRR25, PLA2G2E, RP11-534P19.1, CH17-223I5.7, RP11-498M14.2, MTND1P33, LA16C-349E11.1, ASS1P4,
RP11-561C5.7, CH17-223I5.1, RP11-113K21.1, TAS2R8, RP11-366M4.15, RP11-356O22.4, DEFA6, LYPLA2P1, DNAJC19P1, SAPCD2P1, CAMK1G, RP11-684B20.1, SNX18P24, RP11-693I21.1, RCC2P1, SLC25A6P4, RP11-125A15.3, IGHV1-17, MOS, AC007389.2, BECN1P2, OR5A1, LRRC52, CTD-2503O16.3, USP9YP3

Transcription factor: ZNF331 (zinc finger protein 331)
